Disease: Whipple disease
Species: Homo sapiens
Database: Orphanet rare diseases and associated genes
Description: A rare chronic infectious disorder in which almost all organ systems can be invaded by the rod-shaped bacterium Tropheryma whipplei (TW).
Identifier: ORPHA:3452
Parent terms: is a Rare intestinal disease; is a Genetic susceptibility to infections due to particular pathogens; is a Rare disease with myoclonus as a major feature; is a Rare bacterial infectious disease

Associated genes (2):
- CD4 (CD4 molecule): major susceptibility factor, PMID:38557723
- IRF4 (interferon regulatory factor 4): major susceptibility factor, PMID:29537367
